Organism: Dictyostelium discoideum
Source: Gene Ontology annotations
Aspect: biological process
Evidence codes: IBA biological aspect of ancestor; IDA direct assay; IEA electronic annotation; IGI genetic interaction; IMP mutant phenotype

Genes annotated directly (20):
- acaA (adenylate cyclase): acts upstream of or within, IMP PMID:15821137
- corA (WD-40 repeat-containing protein): involved in, IGI with UniProtKB:P54686 PMID:20506401; IBA
- DAip1 (WD40 repeat-containing protein): acts upstream of or within, IGI with corA PMID:20506401
- DDB_G0283441 (hypothetical protein): acts upstream of or within, IMP PMID:25609090
- dlpA (dynamin like protein): acts upstream of or within, IGI with dlpB (part of mitotic cytokinesis) PMID:31357517
- dlpB (dynamin like protein): acts upstream of or within, IGI with dlpA (part of mitotic cytokinesis) PMID:31357517
- dwwA (WW domain-containing protein): acts upstream of or within, IMP PMID:14595117
- dymA (dynamin like protein): involved in, IMP PMID:23679940
- epnA (hypothetical protein): acts upstream of or within, IMP (part of clathrin coat assembly) PMID:20923836
- forC (actin binding protein): involved in, IBA; IEA
- forG (actin binding protein): involved in, IBA; IEA
- gefB (Ras guanine nucleotide exchange factor): acts upstream of or within, IMP PMID:12211111
- limD1 (LIM-type zinc finger-containing protein): acts upstream of or within, IMP PMID:12374734
- phg2 (ARK family protein kinase): acts upstream of or within, IMP PMID:15194808
- rapgapB (RapGAP/RanGAP domain-containing protein): acts upstream of or within, IMP PMID:19126673
- rasG (Ras GTPase): acts upstream of or within, IMP PMID:9245789
- rasS (Ras GTPase): acts upstream of or within, IMP PMID:12211111
- sadA (substrate adhesion molecule): acts upstream of or within, IMP PMID:12499361
- scrA (hypothetical protein): involved in, IDA (has output wasA) PMID:39332399
- vasP (vasodilator-stimulated phosphoprotein): acts upstream of or within, IMP PMID:12388544

Genes annotated directly: involved in, IBA (42):
rac1A, gemA, racO, hipA, elmoA, myoJ, corB, myoF, racM, DDB_G0267974, myoE, racJ, myoG, racA, myoC, myoK, myoB, elmoC, rac1C, racF1, racN, rac1B, DDB_G0282859, elmoD, racE,
cap, racL, elmoE, myoI, racB, racC, racQ, racI, racH, racF2, myoM, racP, racD, racG, myoA, myoH, myoD

Genes annotated directly: involved in, IEA (7):
DDB_G0283827 arpB wasA forJ hspc300 DDB_G0284957 DDB_G0272811

Further genes annotated to more specific terms (85):
- abpE-1 (actin binding protein E)
- forA (actin binding protein)
- mhkA (Alpha kinase family protein)
- forB (actin binding protein)
- hatC (actin binding protein)
- pakD (PAKA subfamily protein kinase)
- DDB_G0292878 (hypothetical protein)
- hatB (actin binding protein)
- cofB (hypothetical protein)
- DDB_G0288569 (hypothetical protein)
- DDB_G0267948 (hypothetical protein)
- cofA (hypothetical protein)
- DDB_G0290575 (LIM-type zinc finger-containing protein)
- proC (profilin III)
- gnrA (gelsolin-related protein)
- forD (actin binding protein)
- abpE-2 (actin binding protein E)
- DDB_G0271812 (hypothetical protein)
- ampA (adhesion modulation protein A)
- ctnA (component of the counting factor complex)
- arcB (actin related protein 2/3 complex, 34 kDa subunit)
- fimD (actin binding protein)
- DDB_G0283355 (hypothetical protein)
- vilB (hypothetical protein)
- arcA (actin related protein 2/3 complex, 41 kDa subunit)
- rgaA (IQGAP-related protein)
- DDB_G0275731 (Ras GTPase activation domain-containing protein)
- mhcA (myosin II heavy chain)
- phdA (PH domain-containing protein)
- gnrB (gelsolin-related protein)
- twfA (A6 family protein kinase)
- docD (DOCK family protein)
- efa1B (elongation factor 1 beta)
- DDB_G0289033 (growth-arrest-specific protein 2 domain-containing protein)
- fimA (actin binding protein)
- cofF (hypothetical protein)
- vilD (hypothetical protein)
- gxcB (RhoGEF domain-containing protein)
- kif5 (kinesin family member 5)
- vilA (hypothetical protein)
- vinA (vinculin A)
- DDB_G0271676 (Cdc15/Fes/CIP4 domain-containing protein)
- vilC (hypothetical protein)
- forE (actin binding protein)
- cofD-2 (hypothetical protein)
- nhe1 (Na-H exchanger)
- efaAI (elongation factor 1 alpha)
- gnrC (gelsolin-related protein)
- forF (actin binding protein)
- proA (profilin I)
- frpA (actin binding protein)
- DDB_G0281049 (hypothetical protein)
- limE (LIM-type zinc finger-containing protein)
- hatA (actin binding protein)
- DDB_G0284167 (RNA recognition motif-containing protein RRM)
- mgp1 (Cdc15/Fes/CIP4 domain-containing protein)
- abpC (actin binding protein)
- comA (actin binding protein)
- abpB (34 kDa actin-binding protein)
- arcD (actin related protein 2/3 complex, 20 kDa subunit)
- cofC-2 (hypothetical protein)
- pten (3-phosphatidylinositol 3-phosphatase)
- talB (hypothetical protein)
- gpaB (G-protein subunit alpha 2)
- arcC (actin related protein 2/3 complex, 21 kDa subunit)
- arpC (actin related protein 3)
- enlA (actin binding protein)
- wipA (WH2 domain-containing protein)
- cbpB (calcium-binding protein)
- arcE (actin related protein 2/3 complex, 16 kDa subunit)
- DDB_G0293708 (LIM-type zinc finger-containing protein)
- DDB_G0274695 (Cdc15/Fes/CIP4 domain-containing protein)
- efaAII (elongation factor 1 alpha)
- gapA (IQGAP-related protein)
- cofD-1 (hypothetical protein)
- abpA (actin binding protein A)
- DDB_G0269824 (hypothetical protein)
- srfA (MADS-box transcription factor)
- sevA (hypothetical protein)
- forH (actin binding protein)
- ctxA (actin binding protein)
- cofC-1 (hypothetical protein)
- ponA (actin binding protein)
- proB (profilin II)
- cofE (hypothetical protein)

GO term: actin filament organization
A process that is carried out at the cellular level which results in the assembly, arrangement of constituent parts, or disassembly of cytoskeletal structures comprising actin filaments. Includes processes that control the spatial distribution of actin filaments, such as organizing filaments into meshworks, bundles, or other structures, as by cross-linking.
Identifier: GO:0007015
Synonyms: actin filament organisation
Parent terms: is a supramolecular fiber organization; part of actin cytoskeleton organization
Child terms with annotated genes: actin polymerization or depolymerization (61); actin nucleation (20); actin filament network formation (5); actin crosslink formation (7); actin filament bundle organization (32); actomyosin contractile ring assembly actin filament organization (3)
